TP63
Homo sapiens, miEAA, miRTarBase mature

microRNAs (12):
hsa-miR-1178-3p, hsa-miR-124-3p, hsa-miR-129-5p, hsa-miR-203a-3p, hsa-miR-21-5p, hsa-miR-301b-3p, hsa-miR-3173-3p, hsa-miR-4428, hsa-miR-4477b, hsa-miR-6885-3p, hsa-miR-6891-5p, hsa-miR-92a-3p
